GO term: intestinal type N enteroendocrine cell differentiation
Species: Sus scrofa
Database: Gene Ontology annotations
Description: The process in which relatively unspecialized cells acquire specialized structural and/or functional features of an intestinal type N enteroendocrine cell. Intestinal type N enteroendocrine cells are found in the ileum and jejunum and secrete neurotensin.
Identifier: GO:7770024
Parent terms: is a enteroendocrine cell differentiation; is a intestinal epithelial cell differentiation
Aspect: biological process
Evidence codes: IEA electronic annotation

Genes annotated directly (1):
- ARX (aristaless related homeobox): involved in, IEA
